Organism: Drosophila melanogaster
Source: Gene Ontology annotations
Aspect: biological process
Evidence codes: IDA direct assay; IGI genetic interaction; IMP mutant phenotype

Genes annotated directly (12):
- mir-279 (mir-279 stem loop): involved in, IMP PMID:26042831
- Mbs (Myosin binding subunit): involved in, IMP PMID:26234154
- Fas2 (Fasciclin 2): involved in, IDA PMID:31356596
- Pdf (Pigment-dispersing factor): involved in, IMP PMID:26234154; IGI with mir-210 PMID:31356596
- Pura (Puratrophin-1-like): involved in, IGI with Rho1 PMID:26234154
- mir-996 (mir-996 stem loop): involved in, IGI with mir-279 PMID:26042831
- per (period): involved in, IMP PMID:24086144
- dod (dodo): involved in, IMP PMID:25998391
- Rac1 (Rac1): involved in, IMP PMID:26234154
- Rho1 (Rho1): involved in, IMP PMID:26234154
- mir-210 (mir-210 stem loop): involved in, IMP PMID:30011269; IMP PMID:31356596
- spag (spaghetti): involved in, IMP PMID:25951229

Further genes annotated to more specific terms (5):
Bx, mir-263b, mir-375, park, Pink1

GO term: regulation of locomotor rhythm
Any process that modulates the frequency, rate or extent of locomotor rhythm.
Identifier: GO:1904059
Parent terms: is a regulation of circadian rhythm; is a regulation of behavior
Regulates: regulates locomotor rhythm
Child terms with annotated genes: negative regulation of locomotor rhythm (2); positive regulation of locomotor rhythm (3)
